Gps2 (G protein pathway suppressor 2) (part 1 of 4)
Mus musculus, TFLink, small- and large-scale evidence

Targets (13545):
1110004F10Rik, 1500011B03Rik, 1600014C23Rik, 1700001J03Rik, 1700001K19Rik, 1700001O22Rik, 1700010I14Rik, 1700012B07Rik, 1700013D24Rik, 1700019A02Rik, 1700020L13Rik, 1700020N01Rik, 1700029H14Rik, 1700034E13Rik, 1700056E22Rik, 1700064H15Rik, 1700069L16Rik, 1700102P08Rik, 1700109H08Rik, 1700129C05Rik, 1810010H24Rik, 1810024B03Rik, 1810049J17Rik, 1810062G17Rik, 2010109A12Rik,
2010315B03Rik, 2200002D01Rik, 2210016L21Rik, 2210418O10Rik, 2310009B15Rik, 2310022A10Rik, 2310033P09Rik, 2310034G01Rik, 2310057M21Rik, 2310061I04Rik, 2410002F23Rik, 2510039O18Rik, 2610021A01Rik, 2700049A03Rik, 2810021J22Rik, 2810408A11Rik, 2900092C05Rik, 3110001I22Rik, 3110018I06Rik, 3110070M22Rik, 3300002I08Rik, 4833439L19Rik, 4921504E06Rik, 4921508M14Rik, 4930438A08Rik,
4930447C04Rik, 4930503B20Rik, 4930503L19Rik, 4930507D05Rik, 4930513O06Rik, 4930519G04Rik, 4930519P11Rik, 4930523C07Rik, 4930524J08Rik, 4930535I16Rik, 4930544D05Rik, 4930544G11Rik, 4930555F03Rik, 4930558K02Rik, 4930579F01Rik, 4931400O07Rik, 4931422A03Rik, 4933402J07Rik, 4933406P04Rik, 4933415A04Rik, 4933424G06Rik, 4933427D06Rik, 4933427D14Rik, 4933430I17Rik, 5730522E02Rik,
6030452D12Rik, 6330409D20Rik, 6430548M08Rik, 6430550D23Rik, 6820408C15Rik, 9130213A22Rik, 9130230L23Rik, 9430015G10Rik, 9430069I07Rik, 9530068E07Rik, 9630041A04Rik, 9930022D16Rik, A130057D12Rik, A1bg, A1cf, A2ml1, A330017A19Rik, A430033K04Rik, A530016L24Rik, A630001G21Rik, A630076J17Rik, A730015C16Rik, A730049H05Rik, A730061H03Rik, A830005F24Rik,
A930002H24Rik, A930003A15Rik, A930004D18Rik, A930033H14Rik, AA474408, AA986860, Aaas, Aacs, Aadac, Aadat, Aagab, Aak1, Aamdc, Aamp, Aanat, Aar2, Aars1, Aars2, Aarsd1, Aasdh, Aasdhppt, Aass, Aatf, Aatk, AB124611,
Abat, Abca1, Abca12, Abca13, Abca15, Abca17, Abca2, Abca3, Abca4, Abca6, Abca7, Abca8a, Abca8b, Abcb10, Abcb11, Abcb1a, Abcb1b, Abcb4, Abcb6, Abcb7, Abcb8, Abcb9, Abcc1, Abcc10, Abcc12,
Abcc2, Abcc3, Abcc4, Abcc5, Abcc6, Abcd1, Abcd2, Abcd3, Abcd4, Abce1, Abcf1, Abcf2, Abcf3, Abcg2, Abcg5, Abcg8, Abhd10, Abhd11, Abhd12, Abhd13, Abhd14a, Abhd14b, Abhd15, Abhd16a, Abhd17a,
Abhd17b, Abhd17c, Abhd18, Abhd2, Abhd3, Abhd4, Abhd5, Abhd6, Abhd8, Abi1, Abi2, Abi3, Abitram, Abl1, Abl2, Ablim1, Ablim2, Abo, Abr, Abraxas1, Abraxas2, Abt1, Abtb1, Abtb2, Abtb3,
Acaa1a, Acaa1b, Acaa2, Acaca, Acacb, Acad10, Acad11, Acad12, Acad8, Acad9, Acadl, Acadm, Acads, Acadsb, Acadvl, Acap1, Acap2, Acap3, Acat1, Acat2, Acat3, Acbd3, Acbd4, Acbd5, Acbd6,
Accs, Acd, Ace, Acer1, Acer2, Acer3, Ache, Acin1, Ackr2, Ackr5, Acly, Acmsd, Acnat1, Acnat2, Aco1, Aco2, Acot1, Acot11, Acot12, Acot13, Acot2, Acot4, Acot5, Acot7, Acot8,
Acot9, Acox1, Acox2, Acox3, Acp2, Acp5, Acp6, Acrbp, Acsbg1, Acsf2, Acsf3, Acsl1, Acsl3, Acsl4, Acsl6, Acsm1, Acsm3, Acsm5, Acss1, Acss2, Acss3, Acta2, Actb, Actc1, Actg1,
Actl6a, Actl6b, Actn1, Actn2, Actn3, Actn4, Actr10, Actr1b, Actr2, Actr3, Actr3b, Actr5, Actr6, Actr8, Acvr1, Acvr1b, Acvr2a, Acvr2b, Acvrl1, Acy1, Acy3, Acyp1, Acyp2, Adad1, Adad2,
Adam10, Adam12, Adam15, Adam17, Adam18, Adam19, Adam22, Adam23, Adam3, Adam32, Adam33, Adam5, Adam9, Adamts1, Adamts10, Adamts12, Adamts13, Adamts14, Adamts15, Adamts16, Adamts17, Adamts2, Adamts3, Adamts4, Adamts5,
Adamts6, Adamts8, Adamts9, Adamtsl2, Adamtsl3, Adamtsl5, Adap2, Adar, Adarb1, Adat1, Adat3, Adck1, Adck2, Adck5, Adcy10, Adcy3, Adcy7, Adcy8, Adcy9, Add1, Add2, Add3, Adgb, Adgra2, Adgra3,
Adgrb1, Adgrb2, Adgrd1, Adgre1, Adgre5, Adgrf1, Adgrf3, Adgrg2, Adgrg3, Adgrg5, Adgrl1, Adgrl2, Adgrl3, Adgrl4, Adgrv1, Adh1, Adh4, Adh5, Adh6b, Adh7, Adhfe1, Adi1, Adipor1, Adipor2, Adk,
Adnp, Adnp2, Ado, Adora1, Adora2a, Adora2b, Adpgk, Adprh, Adprhl1, Adprm, Adprs, Adra1a, Adra1b, Adra1d, Adra2c, Adrb2, Adrm1, Adsl, Adss1, Adss2, Adtrp, Aebp1, Aebp2, Aen, Afap1,
Afap1l1, Afap1l2, Afdn, Aff1, Aff4, Afg1l, Afg2a, Afg3l1, Afg3l2, Afm, Afmid, Afp, Aftph, Aga, Agap1, Agap3, Agbl2, Agbl3, Agbl4, Agbl5, Ager, Agfg1, Agfg2, Aggf1, Agk,
Agl, Agmat, Agmo, Ago1, Ago2, Ago3, Agpat1, Agpat2, Agpat3, Agpat4, Agpat5, Agps, Agrn, Agrp, Agt, Agtpbp1, Agtr1a, Agtr1b, Agtrap, Agxt, Agxt2, Ahctf1, Ahcy, Ahcyl1, Ahcyl2,
Ahdc1, Ahi1, Ahnak2, Ahrr, Ahsa1, Ahsa2, Ahsg, AI182371, AI606181, AI854703, AI987944, Aicda, Aida, Aif1, Aif1l, Aifm1, Aifm2, Aifm3, Aig1, Aim2, Aimp1, Aimp2, Aip, Aipl1, Ajuba,
Ak1, Ak2, Ak3, Ak4, Ak6, Ak9, Akain1, Akap1, Akap10, Akap11, Akap13, Akap6, Akap7, Akap8, Akap8l, Akap9, Akip1, Akirin1, Akirin2, Akna, Aknad1, Akp3, Akr1a1, Akr1b1, Akr1b10,
Akr1b7, Akr1b8, Akr1c13, Akr1c14, Akr1c19, Akr1c20, Akr1c21, Akr1c6, Akr1cl, Akr1d1, Akr1e1, Akr7a5, Akt1, Akt1s1, Akt2, Akt3, Aktip, Alad, Alas1, Alas2, Alb, Albfm1, Alcam, Aldh16a1, Aldh18a1,
Aldh1a1, Aldh1a2, Aldh1a3, Aldh1a7, Aldh1l1, Aldh1l2, Aldh2, Aldh3a2, Aldh3b1, Aldh3b2, Aldh3b3, Aldh4a1, Aldh5a1, Aldh6a1, Aldh7a1, Aldh8a1, Aldh9a1, Aldoa, Aldoart1, Aldob, Aldoc, Alg1, Alg10, Alg11, Alg12,
Alg14, Alg2, Alg3, Alg5, Alg6, Alg8, Alg9, Alkal1, Alkbh1, Alkbh3, Alkbh4, Alkbh5, Alkbh6, Alkbh7, Alkbh8, Alms1, Alox12e, Alox5, Alox5ap, Alox8, Aloxe3, Alpk1, Alpl, Als2, Als2cl,
Alyref, Alyref2, Alyreffm1, Amacr, Ambp, Ambra1, Amd1, Amdhd1, Amdhd2, Amer1, Amfr, Amhr2, Amigo1, Amigo2, Amigo3, Ammecr1l, Amn1, Amot, Amotl2, Ampd1, Ampd2, Ampd3, Amt, Amy1, Amz1,
Amz2, Anapc1, Anapc10, Anapc11, Anapc13, Anapc15, Anapc16, Anapc2, Anapc4, Anapc5, Anapc7, Ang, Angel1, Angel2, Angptl1, Angptl2, Angptl3, Angptl4, Angptl8, Ank, Ank1, Ank2, Ank3, Ankar, Ankdd1b,
Ankef1, Ankfn1, Ankfy1, Ankhd1, Ankib1, Ankle1, Ankle2, Ankmy1, Ankmy2, Ankra2, Ankrd1, Ankrd10, Ankrd12, Ankrd13a, Ankrd13b, Ankrd13c, Ankrd13d, Ankrd16, Ankrd17, Ankrd2, Ankrd22, Ankrd23, Ankrd24, Ankrd26, Ankrd27,
Ankrd28, Ankrd33b, Ankrd34a, Ankrd35, Ankrd37, Ankrd39, Ankrd40, Ankrd42, Ankrd44, Ankrd46, Ankrd50, Ankrd52, Ankrd54, Ankrd55, Ankrd61, Ankrd66, Ankrd9, Anks1, Anks1b, Anks3, Anks4b, Ankzf1, Anln, Ano10, Ano2,
Ano6, Ano7, Anp32a, Anp32b, Anp32e, Anpep, Antkmt, Antxr2, Anxa1, Anxa11, Anxa2, Anxa3, Anxa4, Anxa5, Anxa6, Anxa7, Aoah, Aoc1, Aopep, Aox1, Aox2, Aox3, Aox4, Ap1ar, Ap1b1,
Ap1g1, Ap1g2, Ap1m1, Ap1m2, Ap1s1, Ap1s2, Ap1s3, Ap2a1, Ap2a2, Ap2b1, Ap2m1, Ap2s1, Ap3b1, Ap3d1, Ap3m1, Ap3s1, Ap3s2, Ap4b1, Ap4e1, Ap4m1, Ap5b1, Ap5m1, Ap5s1, Ap5z1, Apaf1,
Apba1, Apba3, Apbb1, Apbb1ip, Apbb2, Apbb3, Apc, Apc2, Apcdd1, Apcs, Apeh, Apex1, Apex2, Aph1a, Aph1b, Aph1c, Api5, Apip, Aplp2, Apmap, Apoa1, Apoa2, Apoa4, Apoa5, Apob,
Apobec1, Apobec3, Apobec4, Apobr, Apoc1, Apoc2, Apoc3, Apoc4, Apod, Apoe, Apoh, Apol7a, Apold1, Apom, Apon, Apoo, Apool, App, Appbp2, Appl1, Appl2, Aprt, Aptx, Aqp1, Aqp11,
Aqp2, Aqp3, Aqp7, Aqp8, Aqp9, Aqr, Araf, Arap1, Arap2, Arap3, Arb2a, Arc, Arcn1, Arel1, Arf1, Arf2, Arf3, Arf4, Arf5, Arf6, Arfgap1, Arfgap2, Arfgap3, Arfgef1, Arfgef2,
Arfgef3, Arfip1, Arfip2, Arfrp1, Arg1, Arglu1, Arhgap1, Arhgap10, Arhgap11a, Arhgap12, Arhgap17, Arhgap18, Arhgap19, Arhgap20, Arhgap21, Arhgap22, Arhgap23, Arhgap24, Arhgap25, Arhgap26, Arhgap27, Arhgap28, Arhgap29, Arhgap30, Arhgap31,
Arhgap32, Arhgap33, Arhgap35, Arhgap36, Arhgap39, Arhgap4, Arhgap40, Arhgap42, Arhgap44, Arhgap45, Arhgap6, Arhgdia, Arhgdib, Arhgef1, Arhgef10, Arhgef10l, Arhgef11, Arhgef12, Arhgef15, Arhgef16, Arhgef17, Arhgef18, Arhgef19, Arhgef2, Arhgef25,
Arhgef26, Arhgef33, Arhgef37, Arhgef38, Arhgef39, Arhgef40, Arhgef5, Arhgef7, Arhgef9, Arid1a, Arid1b, Arid2, Arid3a, Arid3b, Arid4a, Arid4b, Arid5a, Arid5b, Arih1, Arih2, Ark2c, Ark2n, Arl1, Arl10, Arl11,
Arl13b, Arl14ep, Arl14epl, Arl15, Arl16, Arl2, Arl2bp, Arl3, Arl4a, Arl4c, Arl4d, Arl5a, Arl5b, Arl6, Arl6ip1, Arl6ip4, Arl6ip5, Arl6ip6, Arl8a, Arl8b, Armc1, Armc10, Armc2, Armc3, Armc5,
Armc6, Armc7, Armc8, Armc9, Armcx4, Armh1, Armh3, Arnt, Arpc1a, Arpc1b, Arpc2, Arpc3, Arpc4, Arpc5, Arpc5l, Arpin, Arpp19, Arrb1, Arrb2, Arrdc1, Arrdc2, Arrdc3, Arrdc4, Arrdc5, Arsa,
Arsb, Arsg, Arsk, Art3, Art4, Arv1, Arvcf, Arxes1, Arxes2, As3mt, Asah1, Asap1, Asap2, Asap3, Asb1, Asb11, Asb13, Asb15, Asb17, Asb3, Asb4, Asb5, Asb6, Asb7, Asb8,
Ascc1, Ascc2, Ascc3, Ascl4, Ascl5, Asf1a, Asf1b, Asgr1, Asgr2, Ash1l, Ash2l, Asic1, Asic3, Asic5, Asl, Asns, Asnsd1, Aspa, Aspdh, Asph, Asphd1, Asphd2, Aspm, Aspscr1, Asrgl1,
Ass1, Aste1, Astn1, Asxl2, Asz1, Atad1, Atad2, Atad2b, Atad3a, Atad5, Atat1, Ate1, Atf1, Atf2, Atf3, Atf4, Atf5, Atf6, Atf6b, Atf7, Atf7ip, Atf7ip2, Atg10, Atg101, Atg12,
Atg13, Atg14, Atg16l1, Atg16l2, Atg2a, Atg2b, Atg3, Atg4b, Atg4c, Atg4d, Atg5, Atg5lrt, Atg7, Atg9a, Atic, Atl1, Atl2, Atl3, Atm, Atmin, Atn1, Atoh8, Atosa, Atosb, Atox1,
Atp10b, Atp10d, Atp11a, Atp11b, Atp11c, Atp12a, Atp13a1, Atp13a2, Atp13a3, Atp13a4, Atp13a5, Atp1a1, Atp1a3, Atp1a4, Atp1b1, Atp1b3, Atp23, Atp2a2, Atp2b1, Atp2b2, Atp2b4, Atp2c1, Atp2c2, Atp5f1a, Atp5f1b,
Atp5f1c, Atp5f1d, Atp5f1e, Atp5if1, Atp5mc1, Atp5mc2, Atp5mc3, Atp5me, Atp5mf, Atp5mg, Atp5mj, Atp5mk, Atp5pb, Atp5pd, Atp5pf, Atp5po, Atp6ap1, Atp6ap2, Atp6v0a1, Atp6v0a2, Atp6v0a4, Atp6v0b, Atp6v0c, Atp6v0d1, Atp6v0e,
Atp6v0e2, Atp6v1a, Atp6v1b2, Atp6v1c1, Atp6v1d, Atp6v1e1, Atp6v1f, Atp6v1g1, Atp6v1g2, Atp6v1g3, Atp6v1h, Atp7a, Atp7b, Atp8a1, Atp8b1, Atp8b2, Atp8b3, Atp9a, Atp9b, Atpaf1, Atpaf2, Atpsckmt, Atr, Atraid, Atrip,
Atrn, Atrnl1, Atxn1, Atxn1l, Atxn2, Atxn2l, Atxn3, Atxn7, Atxn7l1, Atxn7l2, Atxn7l3, Atxn7l3b, AU040320, AU041133, Auh, Aunip, Aup1, Aurka, Aurkaip1, Aurkb, Auts2, Aven, Avil, Avl9, Avp,
Avpi1, Avpr1b, AW146154, AW554918, Awat2, Axdnd1, Axin1, Axin2, Axl, AY074887, AY761185, Azgp1, Azi2, Azin1, Azin2, B130006D01Rik, B230217C12Rik, B230307C23Rik, B2m, B3galnt2, B3galt4, B3galt5, B3gat3, B3glct, B3gnt2,
B3gnt9, B430218F22Rik, B4galnt1, B4galnt2, B4galnt3, B4galnt4, B4galt1, B4galt3, B4galt4, B4galt5, B4galt6, B4galt7, B4gat1, B930094E09Rik, B9d1, B9d2, Baat, Babam1, Babam2, Bacc1, Bace2, Bach1, Bach2, Bad, Bag1,
Bag2, Bag3, Bag4, Bag5, Bag6, Bahcc1, Bahd1, Baiap2, Baiap2l1, Baiap2l2, Baiap3, Bak1, Bambi, Banf1, Bank1, Banp, Bap1, Bard1, Barhl2, Basp1, Batf2, Batf3, Bax, Baz1a, Baz1b,
Baz2a, Baz2b, Bbc3, Bbip1, Bbof1, Bbox1, Bbs1, Bbs10, Bbs12, Bbs4, Bbs5, Bbs7, Bbs9, Bbx, BC024978, BC025920, BC029722, BC048679, BC049762, BC051142, Bcam, Bcan, Bcap29, Bcap31, Bcar1,
Bcar3, Bcas1, Bcas2, Bcas3, Bcat1, Bcat2, Bccip, Bcdin3d, Bche, Bckdha, Bckdhb, Bckdk, Bcl10, Bcl2, Bcl2a1c, Bcl2a1d, Bcl2l1, Bcl2l11, Bcl2l12, Bcl2l13, Bcl2l14, Bcl2l15, Bcl2l2, Bcl3, Bcl6,
Bcl6b, Bcl7a, Bcl7b, Bcl7c, Bcl9, Bclaf1, Bclaf3, Bco1, Bco2, Bcor, Bcorl1, Bcr, Bcs1l, Bdh1, Bdh2, Bdkrb2, Bdnf, Bdp1, Becn1, Begain, Bend4, Bend6, Best1, Best3, Bet1,
Bet1l, Bfar, Bglap3, Bhlhe22, Bhlhe40, Bhlhe41, Bhmt, Bhmt2, Bicc1, Bicd1, Bicd2, Bicdl1, Bid, Bin1, Bin2, Bin3, Birc2, Birc3, Birc5, Birc6, Bivm, Blcap, Blm, Blmh, Blnk,
Bloc1s1, Bloc1s2, Bloc1s3, Bloc1s4, Bloc1s5, Bloc1s6, Bltp1, Bltp3a, Bltp3b, Blvra, Blvrb, Blzf1, Bmal1, Bmal2, Bmf, Bmi1, Bmp1, Bmp15, Bmp2k, Bmp3, Bmp7, Bmper, Bmpr1a, Bmpr1b, Bmpr2,
Bms1, Bmyc, Bnc1, Bnip1, Bnip2, Bnip3, Bnip3l, Bod1, Bod1l, Bok, Bola1, Bola2, Bola3, Bop1, Borcs5, Borcs6, Borcs7, Bpgm, Bphl, Bpifa1, Bpifa3, Bpifb1, Bpifb4, Bpifb9a, Bpnt1,
Bpnt2, Bptf, Braf, Brap, Brat1, Brca1, Brca2, Brcc3, Brd1, Brd10, Brd2, Brd3, Brd4, Brd7, Brd8, Brd9, Brdt, Brf1, Brf2, Bri3, Brinp3, Brip1, Brix1, Brk1, Brme1,
Brms1, Brms1l, Brox, Brpf1, Brpf3, Brwd1, Brwd3, Bscl2, Bsdc1, Bsg, Bsn, Bst1, Bst2, Btaf1, Btbd1, Btbd10, Btbd19, Btbd2, Btbd3, Btbd6, Btbd7, Btbd8, Btbd9, Btc, Btf3,
Btf3l4, Btg1, Btg2, Btg3, Btn2a2, Btnl6, Btrc, Bub1, Bub1b, Bub3, Bud13, Bud23, Bud31, Bysl, Bzw1, C130050O18Rik, C1d, C1galt1, C1galt1c1, C1qa, C1qb, C1qbp, C1qc, C1ql1, C1ql4,
C1qtnf1, C1qtnf12, C1qtnf2, C1qtnf3, C1ra, C1rl, C2, C2cd2, C2cd2l, C2cd3, C2cd4b, C2cd5, C3, C3ar1, C4b, C4bp, C5ar2, C6, C730034F03Rik, C8a, C8b, C8g, C9, Ca1, Ca12,
Ca13, Ca14, Ca2, Ca3, Ca5a, Ca7, Ca8, Ca9, Caap1, Cab39, Cab39l, Cabcoco1, Cabin1, Cables1, Cabp1, Cabp2, Cabyr, Cacfd1, Cacna1a, Cacna1c, Cacna1e, Cacna1f, Cacna1g, Cacna1h, Cacna1s,
Cacna2d1, Cacna2d4, Cacnb2, Cacnb3, Cacnb4, Cacng1, Cacng2, Cactin, Cacul1, Cacybp, Cad, Cadm1, Cadm2, Cadm4, Cadps2, Cage1, Calca, Calcb, Calcoco1, Calcoco2, Calcr, Calcrl, Cald1, Calhm2, Calhm4,
Calhm6, Calm1, Calm2, Calm3, Caln1, Calr, Calr3, Calu, Camk1, Camk1d, Camk2a, Camk2d, Camk2g, Camk2n1, Camk2n2, Camk4, Camkk1, Camkk2, Camkmt, Caml, Camsap1, Camsap2, Camta1, Camta2, Cand1,
Cant1, Canx, Cap1, Cap2, Capn1, Capn10, Capn15, Capn2, Capn3, Capn5, Capn7, Capn9, Capns1, Caprin1, Caprin2, Capsl, Capstert, Capza1, Capza2, Capzb, Card10, Card14, Card19, Carf, Carhsp1,
Carinh, Carm1, Carmil1, Carnmt1, Cars1, Cars2, Casc3, Casd1, Cask, Caskin2, Casp1, Casp16, Casp2, Casp3, Casp4, Casp6, Casp7, Casp8, Casp8ap2, Casp9, Casq1, Casq2, Cass4, Cast, Castor1,
Castor2, Casz1, Cat, Catip, Catsper2, Catsper3, Catsper4, Catsperd, Catspere2, Catsperg1, Cav1, Cav2, Cavin1, Cavin2, Cbarp, Cbfa2t2, Cbfa2t3, Cbfb, Cbl, Cblb, Cblc, Cbll1, Cbln3, Cbr1, Cbr2,
Cbr3, Cbr4, Cbs, Cbx1, Cbx2, Cbx4, Cbx5, Cbx6, Cbx7, Cbx8, Cby1, Cc2d1a, Cc2d1b, Ccar1, Ccar2, Ccbe1, Ccdc102a, Ccdc107, Ccdc110, Ccdc112, Ccdc117, Ccdc12, Ccdc121, Ccdc122, Ccdc124,
Ccdc126, Ccdc127, Ccdc134, Ccdc136, Ccdc137, Ccdc138, Ccdc14, Ccdc141, Ccdc146, Ccdc148, Ccdc15, Ccdc150, Ccdc157, Ccdc159, Ccdc162, Ccdc163, Ccdc167, Ccdc169, Ccdc17, Ccdc170, Ccdc171, Ccdc172, Ccdc174, Ccdc18, Ccdc180,
Ccdc181, Ccdc183, Ccdc184, Ccdc186, Ccdc190, Ccdc191, Ccdc200, Ccdc22, Ccdc25, Ccdc28a, Ccdc28b, Ccdc30, Ccdc34, Ccdc38, Ccdc40, Ccdc43, Ccdc47, Ccdc50, Ccdc51, Ccdc57, Ccdc59, Ccdc61, Ccdc62, Ccdc63, Ccdc66,
Ccdc68, Ccdc69, Ccdc71, Ccdc73, Ccdc77, Ccdc78, Ccdc7b, Ccdc81, Ccdc82, Ccdc83, Ccdc85a, Ccdc85b, Ccdc85c, Ccdc86, Ccdc87, Ccdc88a, Ccdc88c, Ccdc9, Ccdc90b, Ccdc91, Ccdc92, Ccdc93, Ccdc97, Ccdc9b, Cchcr1,
Ccin, Ccl1, Ccl12, Ccl17, Ccl2, Ccl20, Ccl24, Ccl25, Ccl27a, Ccl28, Ccl3, Ccl4, Ccl5, Ccl6, Ccl8, Ccl9, Ccm2, Ccn1, Ccn2, Ccn4, Ccn5, Ccna1, Ccna2, Ccnb1, Ccnb2,
Ccnb3, Ccnc, Ccnd2, Ccnd3, Ccndbp1, Ccne1, Ccne2, Ccnf, Ccng1, Ccng2, Ccnh, Ccni, Ccnj, Ccnjl, Ccnk, Ccnl1, Ccnl2, Ccno, Ccnq, Ccnt1, Ccnt2, Ccny, Ccnyl1, Ccp110, Ccpg1,
Ccr10, Ccr7, Ccr9, Ccrl2, Ccs, Ccsap, Ccser1, Ccser2, Cct2, Cct3, Cct4, Cct5, Cct6b, Cct7, Cct8, Cct8l1, Ccz1, Cd101, Cd109, Cd14, Cd151, Cd160, Cd164, Cd180, Cd1d1,
Cd2, Cd200, Cd200r1, Cd200r4, Cd209a, Cd244a, Cd24a, Cd274, Cd28, Cd2ap, Cd2bp2, Cd300a, Cd300c, Cd300c2, Cd300e, Cd300ld3, Cd300lf, Cd302, Cd320, Cd34, Cd36, Cd38, Cd4, Cd40, Cd44,
Cd46, Cd47, Cd5, Cd53, Cd55, Cd59a, Cd59b, Cd5l, Cd6, Cd63, Cd68, Cd72, Cd74, Cd81, Cd82, Cd83, Cd84, Cd86, Cd8a, Cd8b1, Cd9, Cd93, Cd99l2, Cda, Cdadc1,
Cdan1, Cdc123, Cdc14a, Cdc14b, Cdc16, Cdc20, Cdc20b, Cdc25a, Cdc25b, Cdc26, Cdc27, Cdc34, Cdc37, Cdc37l1, Cdc40, Cdc42, Cdc42bpa, Cdc42bpb, Cdc42ep1, Cdc42ep3, Cdc42ep4, Cdc42se1, Cdc42se2, Cdc45, Cdc50a,
Cdc50b, Cdc5l, Cdc6, Cdc7, Cdc73, Cdca2, Cdca3, Cdca4, Cdca5, Cdca7, Cdcp1, Cdh1, Cdh10, Cdh12, Cdh13, Cdh17, Cdh18, Cdh2, Cdh22, Cdh23, Cdh24, Cdh26, Cdh4, Cdh5, Cdh7,
Cdh8, Cdh9, Cdhr3, Cdhr5, Cdin1, Cdip1, Cdipt, Cdiptos, Cdk1, Cdk10, Cdk11b, Cdk12, Cdk13, Cdk14, Cdk17, Cdk18, Cdk19, Cdk2, Cdk20, Cdk2ap1, Cdk2ap2, Cdk4, Cdk5, Cdk5r1, Cdk5rap1,
Cdk5rap2, Cdk5rap3, Cdk6, Cdk7, Cdk8, Cdk9, Cdkal1, Cdkl1, Cdkl2, Cdkl3, Cdkl4, Cdkl5, Cdkn1a, Cdkn1b, Cdkn2a, Cdkn2aip, Cdkn2c, Cdkn2d, Cdnf, Cdo1, Cdon, Cdpf1, Cdr2, Cdr2l, Cdrt4,
Cds2, Cdt1, Cdv3, Cdyl, Cdyl2, Ceacam1, Ceacam19, Ceacam20, Cebpa, Cebpb, Cebpd, Cebpg, Cebpz, Cebpzos, Cecr2, Celf1, Celf2, Celf3, Celf5, Celf6, Celsr2, Cemip, Cemip2, Cenatac, Cend1,
Cenpa, Cenpc1, Cenpe, Cenpf, Cenph, Cenpi, Cenpk, Cenpl, Cenpn, Cenpo, Cenpp, Cenpq, Cenps, Cenpt, Cenpu, Cenpv, Cenpw, Cenpx, Cep104, Cep112, Cep120, Cep126, Cep128, Cep131, Cep135,
Cep152, Cep162, Cep164, Cep170, Cep170b, Cep19, Cep20, Cep250, Cep290, Cep295, Cep350, Cep41, Cep44, Cep55, Cep57, Cep57l1, Cep63, Cep68, Cep70, Cep72, Cep76, Cep78, Cep83, Cep85, Cep85l,
Cep89, Cep95, Cep97, Cept1, Cercam, Cerk, Cerkl, Cers2, Cers3, Cers4, Cers5, Cers6, Cert1, Ces1b, Ces1c, Ces1d, Ces1e, Ces1f, Ces1g, Ces2a, Ces2b, Ces2c, Ces2e, Ces2f, Ces2g,
Ces2h, Ces3a, Ces3b, Ces4a, Cetn4, Cfap100, Cfap119, Cfap126, Cfap161, Cfap184, Cfap20, Cfap206, Cfap210, Cfap251, Cfap263, Cfap298, Cfap299, Cfap300, Cfap36, Cfap410, Cfap44, Cfap45, Cfap46, Cfap52, Cfap53,
Cfap54, Cfap58, Cfap61, Cfap65, Cfap69, Cfap74, Cfap77, Cfap97, Cfap97d1, Cfb, Cfh, Cfhr1, Cfhr2, Cfhr4, Cfi, Cfl1, Cfl2, Cflar, Cfp, Cftr, Cgas, Cggbp1, Cgnl1, Cgrrf1, Ch25h,
Chac1, Chac2, Chadl, Chaf1a, Chaf1b, Champ1, Chchd1, Chchd10, Chchd2, Chchd2l2, Chchd3, Chchd4, Chchd5, Chchd6, Chchd7, Chd1, Chd1l, Chd2, Chd3, Chd4, Chd6, Chd7, Chd8, Chd9, Chdh,
Chek1, Chek2, Cherp, Chfr, Chga, Chic2, Chid1, Chit1, Chka, Chkb, Chmp1a, Chmp2a, Chmp2b, Chmp3, Chmp4b, Chmp5, Chmp6, Chmp7, Chn2, Chordc1, Chp1, Chp2, Chpf, Chpf2, Chpt1,
Chrac1, Chrd, Chrdl2, Chrm1, Chrm2, Chrm3, Chrm5, Chrna1, Chrna10, Chrna2, Chrna4, Chrna5, Chrna7, Chrna9, Chrnb1, Chrnb2, Chrne, Chst1, Chst10, Chst13, Chst15, Chst2, Chst3, Chst5, Chsy1,
Chsy3, Chtf18, Chtf8, Chtop, Chuk, Churc1, Ciao1, Ciao2a, Ciao2b, Ciao3, Ciapin1, Ciart, Cib1, Cib2, Cib4, Cibar1, Cic, Cideb, Cidec, Ciita, Cilk1, Cilp, Cimap1d, Cimip3, Cimip4,
Cinp, Cip2a, Cipc, Cirbp, Cirsr, Cisd1, Cisd2, Cisd3, Cish, Cit, Cited2, Cited4, Ciz1, Ckap2, Ckap2l, Ckap4, Ckap5, Ckmt1, Ckmt2, Cks1b, Cks1brt, Cks2, Clasp1, Clasrp, Clba1,
Clca1, Clca3a2, Clca4b, Clcc1, Clcf1, Clcn1, Clcn2, Clcn3, Clcn4, Clcn5, Clcn6, Clcn7, Clcnka, Clcnkb, Cldn1, Cldn11, Cldn12, Cldn14, Cldn15, Cldn16, Cldn19, Cldn2, Cldn20, Cldn22, Cldn23,
Cldn3, Cldn34c1, Cldn5, Cldnd1, Clec10a, Clec12a, Clec14a, Clec16a, Clec1b, Clec2d, Clec2e, Clec2h, Clec2i, Clec2l, Clec2m, Clec3a, Clec3b, Clec4a1, Clec4a2, Clec4a3, Clec4a4, Clec4b1, Clec4f, Clec4g, Clec4n,
Clec5a, Clgn, Clhc1, Clic1, Clic4, Clint1, Clip1, Clip2, Clip3, Clip4, Clk1, Clk2, Clk3, Clk4, Clmp, Cln3, Cln5, Cln6, Cln8, Clnk, Clns1a, Clock, Clp1, Clpb, Clpp,
Clpsl2, Clptm1, Clptm1l, Clpx, Clrn2, Clspn, Clstn1, Clstn3, Clta, Cltb, Cltc, Clu, Cluh, Clvs1, Clxn, Clybl, Cmah, Cmas, Cmbl, Cmc1, Cmc2, Cmc4, Cmip, Cmklr1, Cmklr2,
Cmpk1, Cmpk2, Cmss1, Cmtm1, Cmtm2a, Cmtm3, Cmtm6, Cmtm7, Cmtm8, Cmtr1, Cmtr2, Cmya5, CN725425, Cnbd2, Cnbp, Cndp2, Cnep1r1, Cnga1, Cnga2, Cnga3, Cnih1, Cnih2, Cnih3, Cnih4, Cnksr3,
Cnmd, Cnn3, Cnnm2, Cnnm3, Cnnm4, Cnot1, Cnot10, Cnot11, Cnot12, Cnot2, Cnot3, Cnot4, Cnot6, Cnot6l, Cnot7, Cnot8, Cnot9, Cnp, Cnppd1, Cnpy1, Cnpy2, Cnpy3, Cnpy4, Cnr1, Cnr2,
Cnrip1, Cnst, Cntd1, Cntln, Cntn1, Cntn2, Cntn5, Cntnap1, Cntnap4, Cntnap5c, Cntrl, Cntrob, Coa3, Coa4, Coa5, Coa6, Coa7, Coa8, Coasy, Cobl, Cobll1, Cog2, Cog3, Cog4, Cog5,
Cog6, Cog7, Cog8, Coil, Col10a1, Col11a2, Col12a1, Col15a1, Col16a1, Col17a1, Col18a1, Col19a1, Col1a1, Col1a2, Col23a1, Col24a1, Col25a1, Col26a1, Col27a1, Col28a1, Col3a1, Col4a1, Col4a2, Col4a3, Col4a4,
Col4a5, Col5a2, Col6a3, Col6a4, Col7a1, Col9a1, Col9a2, Col9a3, Colec12, Colgalt1, Colgalt2, Commd1, Commd1b, Commd2, Commd3, Commd5, Commd6, Commd7, Commd8, Commd9, Comt, Comtd1, Cop1, Copa, Copb1,
Copb2, Cope, Copg1, Copg2, Coprs, Cops2, Cops3, Cops4, Cops5, Cops6, Cops7a, Cops7b, Cops8, Cops9, Copz1, Copz2, Coq10a, Coq10b, Coq2, Coq3, Coq4, Coq5, Coq6, Coq7, Coq8a,
Coq8b, Coq9, Corin, Coro1a, Coro1b, Coro1c, Coro2a, Coro2b, Coro6, Coro7, Cotl1, Cox10, Cox11, Cox14, Cox15, Cox16, Cox17, Cox18, Cox19, Cox20, Cox4i1, Cox5a, Cox5b, Cox5b-ps, Cox6a1,
Cox6b1, Cox6c, Cox7a1, Cox7a2, Cox7a2l, Cox7b2, Cox7c, Cox8a, Coxfa4, Cp, Cpa1, Cpa2, Cpa5, Cpa6, Cpb1, Cpb2, Cpd, Cpe, Cpeb1, Cpeb2, Cpeb3, Cpeb4, Cped1, Cplane1, Cplx3,
Cpm, Cpn1, Cpn2, Cpne1, Cpne2, Cpne3, Cpne4, Cpne5, Cpne6, Cpne7, Cpne8, Cpox, Cpped1, Cpq, Cps1, Cpsf1, Cpsf2, Cpsf3, Cpsf4, Cpsf4l, Cpsf6, Cpsf7, Cpt1a, Cpt1b, Cpt2,
Cptp, Cpxm1, Cpz, Cr1l, Cracd, Cracdl, Cracr2a, Cracr2b, Cradd, Cramp1, Crat, Crb1, Crb2, Crb3, Crbn, Crcp, Creb1, Creb3, Creb3l2, Creb3l3, Creb5, Crebl2, Crebrf, Crebzf, Creg1,
Creg2, Creld1, Creld2, Crem, Crhr2, Crim1, Crip1, Crip2, Crip3, Cript, Crisp2, Crispld2, Crk, Crkl, Crlf2, Crlf3, Crls1, Crmp1, Crnkl1, Crocc, Crot, Crp, Crtam, Crtc1, Crtc2,
Crtc3, Crx, Crxos, Cry1, Cry2, Cryab, Cryba2, Cryba4, Crybb3, Crybg1, Crybg2, Crybg3, Cryga, Crygf, Crygn, Cryl1, Cryz, Cryzl1, Cryzl2, Cs, Csad, Csdc2, Csde1, Cse1l, Csf1,
Csf2ra, Csf2rb, Csf2rb2, Csgalnact1, Csgalnact2, Csk, Csmd1, Csnk1a1, Csnk1d, Csnk1e, Csnk1g1, Csnk1g2, Csnk1g3, Csnk2a1, Csnk2a2, Csnk2b, Cspg4, Cspg4b, Cspg5, Cspp1, Csrnp2, Csrnp3, Csrp1, Csrp2, Csrp3,
Cst11, Cst12, Cst3, Cst5, Cst8, Cst9, Cstb, Cstdc1, Cstdc2, Cstf1, Cstf2, Cstf2t, Cstf3, Ct45a, Ctbp1, Ctbp2, Ctbs, Ctc1, Ctcf, Ctdnep1, Ctdp1, Ctdsp1, Ctdsp2, Ctdspl, Ctdspl2,
Ctf1, Cth, Cthrc1, Ctif, Ctla2a, Ctla2b, Ctla4, Ctnna1, Ctnna2, Ctnna3, Ctnnal1, Ctnnb1, Ctnnbip1, Ctnnbl1, Ctnnd1, Ctns, Ctps1, Ctps2, Ctr9, Ctrc, Ctsa, Ctsb, Ctsc, Ctsd, Ctse,
Ctsf, Ctsh, Ctsj, Ctsk, Ctsl, Ctsll3, Ctso, Ctss, Ctsz, Cttn, Cttnbp2, Cttnbp2nl, Ctu1, Ctu2, Ctxn1, Ctxn2, Cubn, Cuedc1, Cuedc2, Cul1, Cul2, Cul3, Cul4a, Cul4b, Cul5,
Cul7, Cul9, Cuta, Cutal, Cutc, Cux1, Cux2, Cwc15, Cwc22, Cwc25, Cwc27, Cwf19l2, Cx3cr1, Cxadr, Cxcl1, Cxcl10, Cxcl11, Cxcl12, Cxcl16, Cxcl17, Cxcl3, Cxcl9, Cxcr2, Cxxc1, Cxxc4,
Cxxc5, Cyb561, Cyb561a3, Cyb561d1, Cyb561d2, Cyb5a, Cyb5b, Cyb5d1, Cyb5d2, Cyb5r1, Cyb5r3, Cyb5r4, Cyb5rl, Cybc1, Cyc1, Cycs, Cyct, Cyfip1, Cyhr1, Cyld, Cyp11b1, Cyp11b2, Cyp17a1, Cyp1a1, Cyp1a2,
Cyp1b1, Cyp20a1, Cyp24a1, Cyp26a1, Cyp27a1, Cyp2a12, Cyp2a22, Cyp2ab1, Cyp2b10, Cyp2b23, Cyp2c23, Cyp2c29, Cyp2c37, Cyp2c38, Cyp2c39, Cyp2c50, Cyp2c54, Cyp2c68, Cyp2c70, Cyp2d10, Cyp2d22, Cyp2d26, Cyp2d40, Cyp2d9, Cyp2e1,
Cyp2f2, Cyp2j13, Cyp2j5, Cyp2r1, Cyp2s1, Cyp2t4, Cyp39a1, Cyp3a11, Cyp3a13, Cyp3a25, Cyp3a57, Cyp3a59, Cyp46a1, Cyp4a10, Cyp4a12a, Cyp4a14, Cyp4a31, Cyp4a32, Cyp4f13, Cyp4f14, Cyp4f15, Cyp4f16, Cyp4f17, Cyp4f37, Cyp4v3,
Cyp51, Cyp7a1, Cyp7b1, Cyp8b1, Cypt1, Cyren, Cyria, Cyrib, Cys1, Cysltr1, Cystm1, Cyth1, Cyth2, Cyth3, Cyth4, Cytip, Czib, D130043K22Rik, D16Ertd472e, D17H6S53E, D1Pas1, D2hgdh, D3Ertd751e, D430041D05Rik, D5Ertd579e,
D630036H23Rik, D630039A03Rik, D630044L22Rik, D630045J12Rik, D7Ertd443e, D8Ertd738e, D930048N14Rik, Daam1, Daam2, Dab2, Dab2ip, Dact1, Dact2, Dact3, Dad1, Dag1, Dagla, Daglb, Dalrd3, Dao, Dap, Dap3, Dapk1, Dapk2, Dapk3,
Dars1, Dars2, Daxx, Dazap1, Dazap2, Dbf4, Dbi, Dbil5, Dbn1, Dbndd2, Dbnl, Dbp, Dbr1, Dbt, Dbx2, Dcaf1, Dcaf10, Dcaf11, Dcaf12, Dcaf13, Dcaf17, Dcaf4, Dcaf5, Dcaf6, Dcaf7,
Dcaf8, Dcakd, Dcbld1, Dcbld2, Dcdc2a, Dchs1, Dck, Dclk1, Dclk2, Dclk3, Dclre1a, Dclre1b, Dclre1c, Dcp1a, Dcp1b, Dcp2, Dcph1, Dcps, Dcst1, Dctd, Dctn1, Dctn3, Dctn4, Dctn5, Dctn6,
Dctpp1, Dcun1d1, Dcun1d2, Dcun1d3, Dcun1d4, Dcun1d5, Dcxr, Dda1, Ddah1, Ddah2, Ddb1, Ddb2, Ddc, Ddhd1, Ddhd2, Ddi1, Ddi2, Ddias, Ddit3, Ddit4, Ddit4l, Ddo, Ddost, Ddr1, Ddr2,
Ddrgk1, Ddt, Ddx1, Ddx10, Ddx11, Ddx17, Ddx18, Ddx19a, Ddx19b, Ddx20, Ddx23, Ddx24, Ddx25, Ddx27, Ddx31, Ddx39a, Ddx39b, Ddx3x, Ddx41, Ddx42, Ddx46, Ddx47, Ddx49, Ddx50, Ddx51,
Ddx52, Ddx54, Ddx55, Ddx56, Ddx59, Ddx6, Ddx60, Deaf1, Decr1, Decr2, Dedd, Dedd2, Def6, Def8, Defa29, Defa40, Defb1, Defb2, Defb21, Defb29, Defb34, Defb4, Defb46, Degs1, Degs1l,
Dek, Dele1, Dennd10, Dennd11, Dennd1a, Dennd1b, Dennd1c, Dennd2a, Dennd2b, Dennd2c, Dennd2d, Dennd3, Dennd4a, Dennd4b, Dennd4c, Dennd5a, Dennd5b, Dennd6a, Dennd6b, Denr, Depdc1a, Depdc1b, Depdc5, Depdc7, Depp1,
Deptor, Dera, Derl1, Derl2, Derl3, Derpc, Desi1, Desi2, Det1, Dexi, Dffb, Dgat1, Dgat2, Dgcr2, Dgcr6, Dgcr8, Dgka, Dgkd, Dgke, Dgkh, Dgki, Dgkq, Dgkz, Dglucy, Dguok,
Dhcr24, Dhcr7, Dhdds, Dhdh, Dhfr, Dhodh, Dhps, Dhrs1, Dhrs11, Dhrs13, Dhrs3, Dhrs7, Dhrs7b, Dhrs9, Dhx15, Dhx16, Dhx29, Dhx30, Dhx32, Dhx33, Dhx34, Dhx35, Dhx36, Dhx37, Dhx38,
Dhx40, Dhx58, Dhx8, Dhx9, Diablo, Diaph1, Diaph2, Diaph3, Dicer1, Dido1, Dimt1, Dio1, Dio3, Dip2a, Dip2b, Dip2c, Dipk1a, Dipk2a, Dipk2b, Diras2, Dis3, Dis3l, Dis3l2, Disp1, Disp2,
Dixdc1, Dkc1, Dkk4, Dkkl1, Dlat, Dlc1, Dld, Dlec1, Dlg1, Dlg2, Dlg3, Dlg4, Dlg5, Dlgap1, Dlgap2, Dlgap4, Dlgap5, Dlk2, Dll1, Dll3, Dlst, Dlx1, Dlx2, Dlx4, Dmac1,
Dmac2, Dmac2l, Dmap1, Dmd, Dmgdh, Dmkn, Dmpk, Dmrt2, Dmrt3, Dmrtb1, Dmtf1, Dmwd, Dmxl1, Dmxl2, Dna2, Dnaaf1, Dnaaf10, Dnaaf19, Dnaaf2, Dnaaf5, Dnaaf6, Dnah10, Dnah11, Dnah14, Dnah17,
Dnah2, Dnah6, Dnah7a, Dnah7b, Dnah7c, Dnai1, Dnai2, Dnai3, Dnai4, Dnai7, Dnaja1, Dnaja2, Dnaja3, Dnaja4, Dnajb1, Dnajb11, Dnajb12, Dnajb14, Dnajb2, Dnajb3, Dnajb4, Dnajb5, Dnajb6, Dnajb9, Dnajc1,
Dnajc10, Dnajc11, Dnajc12, Dnajc13, Dnajc14, Dnajc15, Dnajc16, Dnajc17, Dnajc18, Dnajc19, Dnajc2, Dnajc21, Dnajc22, Dnajc24, Dnajc25, Dnajc27, Dnajc28, Dnajc3, Dnajc30, Dnajc4, Dnajc5, Dnajc7, Dnajc8, Dnajc9, Dnal1,
Dnal4, Dnali1, Dnase1, Dnase1l1, Dnase1l2, Dnase2a, Dnase2b, Dnhd1, Dnlz, Dnm1, Dnm1l, Dnm2, Dnm3, Dnmbp, Dnmt1, Dnmt3a, Dnmt3b, Dnpep, Dnph1, Dnttip1, Dnttip2, Doc2b, Dock1, Dock10, Dock2,
Dock3, Dock4, Dock5, Dock6, Dock7, Dock8, Dock9, Dohh, Dok1, Dok2, Dok4, Dolk, Dolpp1, Donson, Dop1a, Dop1b, Dot1l, Dpagt1, Dpcd, Dpep2, Dpf1, Dpf2, Dpf3, Dph1, Dph3,
Dph5, Dph6, Dph7, Dpm1, Dpm3, Dpp3, Dpp4, Dpp6, Dpp7, Dpp8, Dpp9, Dpt, Dpy19l1, Dpy19l2, Dpy19l3, Dpy19l4, Dpy30, Dpyd, Dpys, Dpysl2, Dpysl3, Dpysl4, Dpysl5, Dqx1, Dr1,
Dram1, Dram2, Drap1, Drc1, Drc10, Drc12, Drc3, Drc8, Drd1, Drg1, Drg2, Drosha, Dsc2, Dscc1, Dsel, Dsg2, Dsg3, Dsn1, Dsp, Dst, Dstn, Dstyk, Dtd1, Dtd2, Dtl,
Dtnb, Dtnbp1, Dtwd1, Dtwd2, Dtx1, Dtx2, Dtx3, Dtx3l, Dtx4, Dtymk, Duox1, Duox2, Duoxa2, Dus1l, Dus2, Dus4l, Dusp1, Dusp10, Dusp11, Dusp12, Dusp13, Dusp15, Dusp16, Dusp19, Dusp2
